GO term: regulation of cell cycle
Species: Rattus norvegicus
Database: Gene Ontology annotations
Description: Any process that modulates the rate or extent of progression through the cell cycle.
Identifier: GO:0051726
Synonyms: cell cycle modulation; cell cycle regulation; control of cell cycle progression; modulation of cell cycle progression; regulation of cell cycle progression; regulation of progression through cell cycle
Parent terms: is a regulation of cellular process
Regulates: regulates cell cycle
Child terms with annotated genes: regulation of mitotic cell cycle (486); regulation of cell cycle process (773); negative regulation of cell cycle (380); positive regulation of cell cycle (361); regulation of meiotic cell cycle (75)
Aspect: biological process
Further genes annotated only to more specific terms: 848
Evidence codes: IBA biological aspect of ancestor; IDA direct assay; IEA electronic annotation; IMP mutant phenotype; ISO sequence orthology; ISS sequence or structural similarity; TAS traceable author statement

Genes annotated directly (27):
- Ahr (aryl hydrocarbon receptor): involved in, TAS PMID:12213388
- Birc2 (baculoviral IAP repeat-containing 2): involved in, IBA; IEA; ISO
- Ccng2 (cyclin G2): acts upstream of or within, ISO | involved in, IEA
- Cdk4 (cyclin-dependent kinase 4): acts upstream of or within, ISO | involved in, ISO
- Cdkn1a (cyclin-dependent kinase inhibitor 1A): acts upstream of or within, ISO | involved in, IEA; ISO
- Cdkn2a (cyclin-dependent kinase inhibitor 2A): acts upstream of or within, ISO | involved in, IEA; ISO
- Celf1 (CUGBP, Elav-like family member 1): acts upstream of, IDA (occurs in epithelial cell of small intestine) PMID:30514107
- Cops5 (COP9 signalosome subunit 5): acts upstream of or within, ISO | involved in, IBA
- Foxe3 (forkhead box E3): involved in, IEA; ISO; ISS PMID:22527307
- Gadd45a (growth arrest and DNA-damage-inducible, alpha): acts upstream of or within, ISO | involved in, IEA; IBA
- Gadd45b (growth arrest and DNA-damage-inducible, beta): acts upstream of or within, ISO | involved in, IEA; IBA
- Gadd45g (growth arrest and DNA-damage-inducible, gamma): acts upstream of or within, ISO | involved in, IEA; IBA
- Gper1 (G protein-coupled estrogen receptor 1): involved in, ISS; IBA; ISO
- Jun (Jun proto-oncogene, AP-1 transcription factor subunit): acts upstream of or within, ISO | involved in, IBA
- Junb (JunB proto-oncogene, AP-1 transcription factor subunit): acts upstream of or within, ISO | involved in, IBA
- Mdm2 (MDM2 proto-oncogene): acts upstream of, ISO | involved in, IEA
- Pclaf (PCNA clamp associated factor): involved in, IEA; ISS; ISO
- Pou4f1 (POU class 4 homeobox 1): acts upstream of, ISO | acts upstream of negative effect, ISO | involved in, ISS; ISO
- Ppm1g (protein phosphatase, Mg2+/Mn2+ dependent, 1G): acts upstream of or within, ISO | involved in, IEA
- Ppp2r5b (protein phosphatase 2, regulatory subunit B', beta): acts upstream of or within, IDA PMID:19029245
- Pten (phosphatase and tensin homolog): acts upstream of or within, ISO | involved in, IBA; IEA
- Rb1 (RB transcriptional corepressor 1): acts upstream of or within, ISO | involved in, IEA
- Syt13 (synaptotagmin 13): involved in, IMP PMID:20840848
- Tbrg1 (transforming growth factor beta regulator 1): acts upstream of, ISO | involved in, IBA
- Tp53 (tumor protein p53): acts upstream of, IMP (occurs in epithelial cell of small intestine) PMID:30514107 | acts upstream of or within, ISO | involved in, ISO
- Tp73 (tumor protein p73): acts upstream of negative effect, ISO
- Txlng (taxilin gamma): involved in, IBA; IEA; ISO

Genes annotated directly: acts upstream of or within, ISO (42):
Abl1, Apc, Bak1, Bax, Bcl2, Bcr, Btrc, Ccnd1, Ccnd2, Ccnd3, Ccne1, Ccne2, Cdkn3, Ckap2l, Csnk2a2, Ddias, Dicer1, E2f1, E2f2, Fgf2, Foxa1, Foxg1, Hspa8, Itgb1, Lemd3,
Mnt, Msh2, Npm1, Nup214, Pkd1, Rad51d, Rprm, Sfn, Sfpq, Sipa1, Skil, Skp2, Tacc3, Tgfb1, Tsg101, Uba3, Wnt10b

Genes annotated directly: involved in, ISS; ISO (17):
Hsp90ab1, Ptprc, Sirt2, Bmal1, Pes1, Adarb1, Irf1, Rack1, Fignl1, Rnf112, Per2, Ccnf, Madd, Nf2, Dab2ip, Myog, Fzd9

Genes annotated directly: involved in, IEA; ISO (37):
Vps72, Ino80e, Dr1, Brd8, Ino80, Fap, Yeats2, Prcc, Phactr4, Ing5, Insm1, Ruvbl2, Inha, Nop53, Ino80c, Khdrbs1, Mbip, Tada3, Zzz3, Kat14, Kat2a, Pum1, Ino80b, Tardbp, Nfrkb,
Sgf29, Ing4, Prr11, Ino80d, Actr5, Ep400, Dmap1, Cdkn1b, Dtl, Trnp1, Mbtd1, Tada2a

Genes annotated directly: involved in, IEA (41):
Cdkn1c, Cdk11b, Cdk13, Ccni, Usp16, Tfdp1, LOC100363428, Ccnk, Kat2b, Vrk3, Cdk5, Sin3a, Cdk19, Mok, Cdk14, Cdk8, Cables2, Cdk20, Cables1, Cdkl2, Cdkl4, Cdk18, Cdkn2c, Ccng1, Rbl1,
Cdk11bl1, Cdk17, Mdm4, Cdkl1, Rgcc, Dot1l, Cdk16, Rbl2, Cdkl3, Tfdp2, Sin3b, Rgccl1, Cdkl5, Cdk15, Cdk12, Gas1

Genes annotated directly: involved in, ISO (48):
Uchl5 Jade1 Pml Morf4l2 Nanos3 Atm Trrap Trim36 Meaf6 Actb Ruvbl1 Yy1 Kat7 Esx1 Uhrf2 Uhmk1 Mcrs1 Mecom Ovol2 Mrgbp Mx2 Ctbp1 Kat5 Jade2 Mastl
Rbm38 Actr8 Prdm11 Epc2 Pcbp4 Smim22 Zbtb49 Ripor2 Actl6a Ing3 Jade3 Cdk9 Zfp703 Epc1 Wdr5 Grk5 Prkaca Rassf1 Nupr2 Bex1 Morf4l1 Tfpt Yeats4

Genes annotated directly: acts upstream of, ISO (4):
Foxm1 Son Hras Brca1

Genes annotated directly: involved in, ISS; IEA; ISO (6):
- Wdr12 (WD repeat domain 12)
- Pgcka1 (PDCD10 and GCKIII kinases associated 1)
- Stat3 (signal transducer and activator of transcription 3)
- Lep (leptin)
- Bap1 (BRCA1 associated deubiquitinase 1)
- Bop1 (BOP1 ribosomal biogenesis factor)

Genes annotated directly: involved in, IBA (9):
- Birc7 (baculoviral IAP repeat-containing 7)
- Cdk7 (cyclin-dependent kinase 7)
- Csnk2a1 (casein kinase 2 alpha 1)
- Jund (JunD proto-oncogene, AP-1 transcription factor subunit)
- Lin9 (lin-9 DREAM MuvB core complex component)
- LOC100911055 (transforming growth factor beta regulator 1-like)
- Tsc1 (TSC complex subunit 1)
- Tsc2 (TSC complex subunit 2)
- Xiap (X-linked inhibitor of apoptosis)

Shown not to apply (2):
- Rbm38 : involved in, ISO
- Atf5 (activating transcription factor 5)
